Organism: Mus musculus
Source: Mouse Genome Informatics, Mammalian Phenotype annotations of single-gene genotypes

Genes whose perturbation gives this phenotype (3):
- Cbs (cystathionine beta-synthase): Cbs<tm1Unc>/Cbs<tm1Unc> PMID:15386278
- Ppp2r5a (protein phosphatase 2, regulatory subunit B', alpha): Ppp2r5a<Gt(IST13127C10)Tigm>/Ppp2r5a<Gt(IST13127C10)Tigm> PMID:29190822
- Cux1 (cut-like homeobox 1): Cux1<tm1Rhsc>/Cux1<tm1Rhsc> PMID:11739170

Phenotype: increased hair follicle number
greater number of the epidermal invaginations from which the hair shaft develops
Identifier: MP:0012110
Parent terms: is a abnormal hair follicle morphology
